CD24FC
Homo sapiens, DGIdb

Targets (6):
- HMGB1 (high mobility group box 1): inhibitor; ChEMBL
- HSP90AA1 (heat shock protein 90 alpha family class A member 1): inhibitor; ChEMBL
- HSP90AB1 (heat shock protein 90 alpha family class B member 1): inhibitor; ChEMBL
- HSPA1A (heat shock protein family A (Hsp70) member 1A): inhibitor; ChEMBL
- HSPA1B (heat shock protein family A (Hsp70) member 1B): inhibitor; ChEMBL
- SIGLEC10 (sialic acid binding Ig like lectin 10): modulator; ChEMBL
